# congenital myasthenic syndrome 14

Organism: Caenorhabditis elegans
Source: Alliance of Genome Resources disease annotations
Evidence codes: IEA electronic annotation

A congenital myasthenic syndrome characterized by autosomal recessive inheritance of slowly progressive development of limb-girdle muscle weakness with onset in early childhood that has material basis in homozygous mutation in the ALG2 gene on chromosome 9q22.

Associated genes (1):
- algn-2 (Alpha-1,3/1,6-mannosyltransferase ALG2): implicated via orthology, IEA based on ALG2 (Hsa)

Identifier: DOID:0110669
Synonyms: CMS14; CMSTA3; congenital myasthenic syndrome 14, with tubular aggregates; congenital myasthenic syndrome with tubular aggregates 3
Parent terms: is a autosomal recessive disease; is a congenital myasthenic syndrome
